Set: 697
Species: Homo sapiens
Database: Harmonizome dataset DepMap CRISPR Gene Dependency
Description: cell line derived from B-Lymphoblastic Leukemia Tumour (Cell Model Passports, SIDM01076)
Link: https://depmap.org/portal/cell_line/ACH-000070
Set type: cell line
Association: gene-cell line associations by sensitivity of cell line to gene knockdown
Measurement: relative cell proliferation

Genes (910):
SLC25A12, HDDC2, ODC1, OR6C74, LEF1, STK38, MICU3, CD1A, IRX2, INPP5F, PTEN, TMEM185A, PRKD3, KCNK17, STX12, MAP3K21, CLEC14A, DCTD, GNE, PBX1, LDLRAD2, SLC25A32, UBXN2B, PDE6C, AGFG1,
ZNF280C, MLLT1, ST8SIA6, ZSWIM6, MYH13, C7orf57, SLC19A1, HMGCL, KLK5, ATP5MJ, OR2T10, SUSD1, CLEC1A, RD3, PIK3AP1, COQ6, GSX2, FGA, OR2M5, GNPTAB, FAR1, KIF9, GRPEL2, UPP2, GH2,
PRKCE, JADE3, ACSS2, FCHO1, WSB1, TLE4, DEFB118, RAB4A, ELOVL5, BPIFB2, IGLL1, RAB6B, ZNF668, MME, MT3, DMRTA1, MYH3, BACE2, CCDC166, ATOSB, OR1I1, LY96, TSBP1, DYRK3, WDR35,
KRTAP5-10, CPN1, SIK1, CNKSR2, SHB, EMILIN3, NSUN3, KIF6, OR4F6, GLYAT, PDZD7, GCLC, ATP6V0A2, GPR107, MS4A3, MEF2C, GBX2, KIF2B, SPPL3, DRGX, GABBR2, LTB, NUDT11, SLC19A3, SEMA3F,
DCP1B, INTU, OR5T2, MEOX1, MUC17, PAX5, STMP1, CMAS, ZNF526, OR51V1, SORD, ZNF471, MAP2K6, HDAC9, TAS2R1, LEPROT, AGPS, RNF157, TMEM186, CLDN5, CD79B, BTBD9, GPR174, STEAP3, CUBN,
TRIM47, GDNF, RUNX1, TP53TG5, ANKH, YLPM1, IRX1, USH2A, GTF2H5, NPHS1, USP45, TAS1R1, EMILIN1, MAPKAPK2, NABP2, SLC35A1, SATB1, FOXO1, SRGAP1, RAD50, IL18, NUDT10, CD19, ZNF93, SCLY,
PGRMC1, PDXK, CBX5, SEC14L5, LYSET, HOXB3, ZNF329, CNMD, ZNF628, ACAP1, LIG4, ZDHHC7, MNT, SLC5A3, LRP1B, PI16, IKZF1, ABHD13, ABCG8, PDE8B, LAG3, HIPK3, IGLL5, SUCLG1, DRC1,
ZFHX4, SLTM, NRXN1, SGSM3, TREX1, CCDC69, GNPTG, TUBB4A, ARHGAP45, CCL25, RAD54L2, KCTD5, PRAMEF1, GSS, RCN1, CABP7, HTR7, CLDN19, PERP, TANGO2, PCYT2, PAQR9, MPLKIP, SREK1IP1, SMKR1,
SLC11A2, FYCO1, ZNF219, POU5F2, PRM2, LGI1, OTOR, TAAR8, MAF1, MTNR1B, CABS1, CRISP2, HLA-B, NPC2, KDM2B, EBF1, NAGA, RTL8B, TYROBP, PIM2, UROS, CLDN22, AJAP1, MSI2, PPP1R21,
FOXB2, PCDHA9, MFNG, TTC14, PEX13, DOCK4, NFKBIA, TNIK, PDCD4, NKAPL, TMX1, GPATCH3, DUS2, HFM1, GNAO1, UTF1, VASN, HSD11B1, PIK3R1, RBM44, SEZ6L, NEK6, EPB41L4B, PREPL, OLFML2B,
COQ3, FAIM, MECR, IFI44L, TPRN, CACNG3, MDH2, OR4S2, CYP3A5, LRP8, PRR23B, HOXD12, CBX3, C5orf47, SYDE2, CAMK1D, MOK, ADGRB2, ADM5, MSL3, PSG5, PROP1, SHC3, MYOZ3, OR52H1,
PRB2, PCDH8, RIOK3, GLYATL3, ZIM2, FLCN, METTL5, KRT38, CFAP65, GPR179, HOXC13, C2orf76, PTPRT, PPM1N, GFUS, GAREM2, GIGYF2, ARRDC5, OR52A1, LHFPL7, OR5T1, SMARCD2, EXOC6, ADCY1, CEACAM21,
EDIL3, PDK3, BRD9, PER2, GZF1, CSTF2T, GPR153, RER1, MAP3K6, IFT43, SUCLA2, BHLHA9, ZNF311, NXN, FPR2, ZBTB44, NDRG3, FCRL4, NRAS, TP53INP1, SELENOI, YBX2, UBALD2, TUBB3, ZBED11,
LY6E, HMGXB3, ADGRA2, DPF1, AK3, TAS2R46, CHIC2, CTSB, MVP, BCL2, COX14, SLN, JAK3, FAM217B, ASB17, ENTPD8, SYK, MZF1, OR6X1, MTRF1, RAB14, POU4F1, SUSD2, CPS1, STK40,
SLC17A7, MESD, CD1E, PRRG1, ASF1B, DCTPP1, SNX27, TSPAN33, ACTC1, BANK1, BCL9, LIPM, PDHA2, SMARCC1, SPOP, TEX12, EDNRB, OR5V1, OR4C12, PEX19, RBP4, MRAP2, TRAPPC10, DNAJC6, SLIT1,
SMPD1, PARD3B, ROBO4, RIPPLY2, CENPO, FGF23, ITM2A, CAPS, OR8B12, PPTC7, MTARC2, DNAH3, GTPBP8, KRT34, SLC49A4, UBOX5, CTTNBP2, NEO1, ZNF706, HDHD3, PCDHB6, SLC47A1, SUB1, FBXO41, HSPB3,
CEP170, ARMCX5, CEACAM6, RBM46, AHDC1, RHPN2, SLC25A1, SALL4, SLC16A1, CNTN2, GSTA2, ADAM22, BRIP1, ZKSCAN3, STUB1, XRCC1, MRPS33, DMKN, BARX1, UCN, LAMTOR1, CTSO, SLIRP, CD79A, ZNF507,
PRDX6, PID1, GNPDA2, SLCO1B3, PPEF2, C14orf180, AFF2, DHX29, HELZ, C5orf52, RSF1, AP5Z1, ITK, BIRC2, DDX31, GRAP2, OR13H1, CYGB, VEZF1, THAP12, EPM2AIP1, MTIF2, CGGBP1, KRTAP22-2, DNAJA4,
SETD1B, SYT8, H1-8, CCM2, OR4K14, KIF26B, MYB, ITPRIPL2, KLK8, BRD1, OR2L3, GABARAPL2, CEP57, HNRNPD, FAM47C, IRX3, CCDC171, CCL18, MTF1, CCR10, CTBP2, PRR18, UNK, PLAUR, DNAAF5,
VAT1L, CAMTA1, PTK6, PEX14, CYREN, WDR93, SPAM1, STEEP1, AGBL5, KRT35, DPPA5, MBNL1, JKAMP, TMEM50A, ECSIT, COQ7, CEP20, SLC6A17, APOBEC3D, MOS, RGPD4, OR51F2, DYNC2H1, PPCS, HDAC1,
EXOC2, DENND4A, CAMKK1, CHGA, ADRA2A, AUH, ZBTB18, OR51Q1, HCCS, POU2AF1, PDGFRB, CENPU, GLYR1, SPSB4, GALR2, MAD1L1, SERAC1, USP17L13, DPH6, OR7G2, METRN, DUSP3, DET1, ZNF567, SMIM7,
NYNRIN, DHX35, CA6, GPR20, OR6B3, GLT8D2, ATF7, MTG1, DAW1, ZDHHC8, FAM43B, FDFT1, GNA13, RASSF5, FAM170A, TAS2R14, LIPT1, TDRD6, CAB39, ACTRT1, UGDH, TRAK1, MS4A13, TMEM98, MINPP1,
MCAT, PNMT, R3HCC1L, SLC2A14, PLXND1, CLCA1, TDRD3, OXSM, BTD, H3C12, LRP12, TSR3, MAML3, HLA-DQA2, PGAP3, PUS3, TAB1, TRAF7, AK2, TXN2, TGFBRAP1, KLHDC1, SLC25A39, IL36RN, DNAH5,
POU2F1, LAMC1, PLEKHD1, GH1, TRMT1, IL12RB2, RDX, THAP3, CCND3, FBXO43, LRRC58, OGA, FKBP4, KRTAP4-9, DCPS, OR52W1, H2BC7, LELP1, TTLL9, HTR5A, ZNF17, OR2T4, TNFSF9, LACTB, OR51M1,
LCN15, RFWD3, ZNF181, DIPK2B, TFPI2, SGK2, MATR3, RBM26, OR10A4, MACROH2A2, COG6, LPAR5, MAB21L2, PET117, PIF1, ZNF75D, CBFB, ERCC1, STYX, PRAMEF4, SH3GLB1, LIPT2, SLC12A2, GCM2, RGS11,
CALCA, PTCHD4, OR52K1, SSH2, RTN4IP1, GTPBP10, EIF3K, FOXN4, NLRX1, ATP2A1, ZNF629, TET2, STYXL1, MS4A6A, MRPL52, NIM1K, TADA2B, PSAT1, RITA1, DIO2, SLC35F6, HESX1, LYG2, BLNK, PLEKHN1,
ARID1A, COG5, P2RY12, PLEKHA6, PROSER2, HOATZ, OR2L2, RAB11A, SUPT20H, SEC24A, IL23A, ANAPC7, KRIT1, SLCO1A2, STEAP2, LAGE3, ZNF585A, GDPD4, CHST3, TTYH1, ARL1, CCDC66, SLC25A19, KCNH4, CAPS2,
FOXL1, WHAMM, CCDC182, SEC31B, MTHFD1L, SNAP47, OR8I2, TOR4A, ZEB2, GABRA4, ZMYND8, CALML5, KRTAP9-1, H3C11, HOXB4, PRUNE2, PIGZ, SHCBP1L, TM9SF4, WDR4, SELENOV, TXNL1, ATXN2, TRIP13, CCDC178,
HCRTR2, RRP36, NGF, TRMO, ARMH3, GAL3ST4, CLCN1, RNF152, CPOX, ACE, SPACA9, GEN1, ANKRD18A, HMGCLL1, TUBA3C, TYR, MED15, ELF1, SLC39A9, OAS3, B9D1, SLC35A2, ZNF354C, FICD, FIGNL1,
CARS2, OR10G8, SLC15A3, TMEM202, PTGR1, NCOR2, SECISBP2, KRTAP9-6, ZNF479, RPS6KA3, MMP17, DIRAS1, CARMIL2, KRTAP3-3, MIXL1, AKAP7, CCDC60, CEP55, DLX3, CLDN11, MED16, PIM3, ASCC3, LGR5, DCLRE1C,
SPTBN4, EIPR1, WDR41, SETD3, GIP, HPRT1, CMTR2, ERBB4, CEP70, PAPPA, MCPH1, MED13L, ALG6, TJP3, RNF183, TEX13B, STAR, HIF1AN, TAF7L, NMNAT1, DNAJC2, OR1N1, ZNF462, GJD3, PNPLA8,
GBP2, FDX1, ACOT7, WSB2, LRIT1, PSEN2, ZNF776, KDR, ZBTB24, CEND1, MAML1, BARHL1, CST5, MTRR, ADAD2, FKBP11, EIF4E2, ERV3-1, USP43, NME7, CDIN1, PRKAR1A, ASIC2, STK10, ADAMTS6,
EGLN1, NCKAP1L, C5orf15, PCDHB1, FUBP1, MTR, NOG, ERMP1, CCDC62, ATP5MK, KIF3B, ATL3, PDX1, ABTB3, RBFOX1, CFAP100, OR9I1, RNF40, LIPG, NAA40, TMEM167A, PPP3R1, CHTF18, GCLM, OR4C6,
KRT74, ARMCX3, SLC9A3, CHTOP, SYNPR, RALA, KRTAP4-6, H2AC7, CAVIN1, CLUH, CIMAP1C, ATP1B4, SAPCD2, TAAR2, DHODH, CHCT1, COX16, FAM241B, IWS1, EFCAB7, GCAT, KRTAP23-1, GLTP, SMS, MS4A5,
SCO1, BPGM, PEX3, ASNSD1, OR8B4, CFAP77, PTPN3, RHBDF1, MGAT1, OSBPL6, IFT25, STK17B, ZSCAN9, HSDL1, GALE, TSTD1, SAR1B, ERAL1, AGPAT3, KCNJ2, PCGF1, AKAP8L, FRA10AC1, ZRANB2, CDIP1,
PGAP6, FAM124B, DCAF8L2, TAF1L, OSBPL3, NDUFS7, KAT7, ASAH2, TUBD1, DLD, TH, ADAMTSL5, EZH2, VMA21, ATMIN, GBP6, KLK6, NKD1, YME1L1, PPOX, FXYD3, HOXB6, S1PR3, HOXD10, SIRT7,
GLMN, VAMP4, ST6GALNAC3, SSBP1, TRNAU1AP, VPS45, OR5M9, PDZD4, NMUR2, C1QL1
